Organism: Homo sapiens
Source: Harmonizome dataset TargetScan Predicted Nonconserved microRNA Targets
Set type: microRNA
Association: target gene-microRNA associations predicted using nonconserved miRNA seed sequences
Measurement: association by computational motif search

Genes (400):
UGT2A2, STK31, NIPAL2, LIG4, RPAIN, TSPAN33, SCEL, SMIM15, NIPSNAP3A, AMER2, TFCP2, PLCB3, THAP12, ARHGEF35, UGT2A1, CNR1, TTC39B, C4BPA, SLC22A9, PSPC1, FBXO3, SLC35G3, RGS13, FBXL7, SEPSECS,
ABRA, APOL6, MCUR1, SCIN, RAD51AP2, ZNF17, CNOT4, TCAIM, CD244, UPP1, PLIN1, SRP14, COL24A1, MAPDA, DAZAP2, PPP4R3A, PPP1R12A, PHYH, MTMR6, SIGLEC8, SUZ12, ZNF280D, PSIP1, FOXO3, ZNF20,
CACNA1D, MPDZ, GUCY2C, DDIAS, KRTAP4-6, DAZ1, EMC1, CEP250, GAB2, PLEKHG1, MGP, DAZ3, DAZ2, ANXA7, IL6ST, TSHR, SLC16A2, VDAC1, ZNF80, COG6, RMDN3, ANKRD20A4P, ANKRD20A1, ANKRD20A3P, ANKRD20A2P,
CFAP97, ENPEP, MTHFD1L, MAGEE1, VTCN1, NIPSNAP3B, DAZ4, OPRM1, GFI1, MAGEB4, PCDHB5, TXNDC12, MYNN, GCFC2, C14orf93, LAD1, HOMEZ, ZKSCAN7, GNAI2, SEPTIN2, TRIQK, ADGRL2, TMEFF1, LGI2, ANGEL1,
HSPA9, MSANTD3-TMEFF1, IFRD1, CSNK1A1L, BTBD7, SLC35A3, PLA2R1, SCML2, FGF19, RABGEF1, HIF1A, SLITRK1, ALG6, ZNF587, CLHC1, VMP1, WNT10B, PHKA2, ZNF417, KLF10, KRT25, FMR1, AP2A2, FYCO1, GNAL,
AURKA, GALC, ITSN1, HTR1F, OR12D3, PCBD2, BAG2, CALD1, PPP5D1P, ADH1B, DCANP1, GLYAT, MLLT10, IFI6, NR3C1, WDR5B, PCDHB14, ZBTB2, KIAA1671, XAF1, DSG2, ANKRD23, POT1, GPAT3, MORC1,
TADA1, PCF11, THBD, ODAM, TEP1, ST3GAL4, CHRDL1, ADI1, PTBP2, ATP6V0D2, BTF3, CIAO1, PCDH11Y, MAGEF1, UBE2D1, TMEM144, CPPED1, LAIR1, TNFSF9, TRAPPC13, UBL3, IQGAP2, SPTBN1, PCDH11X, PCLO,
CERKL, ARHGAP28, TMEM80, UVSSA, HDAC9, WDR17, SAMD9, ZNF599, NIN, ZNF70, SP100, AHCTF1, AGO3, UBE2J1, CHMP1B, DCBLD1, SHOC2, PREB, G3BP1, KBTBD2, PUS10, PDS5A, MOSPD2, TMEM50B, APOBEC3A,
ERO1B, SENP8, LRRC8E, ZBTB8B, ZNF546, KIF11, SPDYE1, MIPOL1, ALG10, CYGB, SPDYE3, SPDYE2, PLAAT5, GALK2, CHN2, SPDYE6, PGGT1B, SPDYE2B, ZNF25, GRK3, SPDYE5, PIGA, SLC46A1, LAMP2, PTPRO,
EFNA4, STARD4, PMAIP1, DCAF4L2, EYS, G3BP2, SERPINB7, PAK6, MRPL57, ANGPTL3, NAA50, PCM1, ING3, GCLC, PCGF5, INHBA, SPATA6, STAM2, ACADSB, RSL24D1, IBTK, GABARAPL1, TCFL5, QRSL1, ZNF184,
ABCA8, YPEL2, SUCLG2, STYK1, ABCC9, TINF2, ZCCHC3, PPM1H, TBC1D30, MED26, CHORDC1, PLEKHA3, ZNF667, ELOVL6, FGF23, ZFP28, G0S2, GTPBP3, SKIC3, MAP3K20, DNAI4, PASD1, LPL, PPHLN1, LIN54,
MS4A8, CCN3, ANTXR1, MT1X, RGS18, ARL17A, SLC9C1, VAMP3, TSEN15, GABRA3, GPR65, ITGAV, CDC73, PCSK1, LHFPL3, ANKRD44, NR4A3, BLOC1S2, FBXO21, PELI1, TMEM220, DISC1, INTS14, ABHD12B, GNAI1,
PCDH17, GBP1, SLC39A10, RIOK3, LINC03042, FMO2, TSNAX, RIMBP2, FBRSL1, FBXL3, SFXN1, UBN2, TRIM45, RNF6, CRYGS, DCUN1D2, CACYBP, OTUD4, ATP5PB, MPL, MPG, NDUFAF3, MED23, HSDL1, ATAT1,
LCP1, C21orf91, DNAH12, SEC23B, ST20-MTHFS, ITM2B, MTHFS, TRAK2, PDE3B, SP4, GRIA4, SLC2A12, CEP44, MSRA, PPP4R3B, ARK2N, ANGPTL2, RHOBTB1, SLC30A5, ZNF527, PLAA, CHM, MAP1LC3B2, PLEKHF2, VPS29,
PCCB, TPP2, ATG5, ATP10D, IGFBP1, ANLN, COL17A1, MYOZ2, SDHC, ZIC3, PUS7, UMODL1, GHSR, ARRDC4, AMZ2, RRP15, OAS2, FAM177A1, CSMD3, ID4, OMA1, ARFGEF3, TRIM22, HOMER1, SET,
ARSJ, DNM1L, MS4A14, PTGFR, FGD6, RBM20, MPC2, RNF14, DCHS2, RBL2, SGCD, ZNF570, CEP135, SV2B, BBS10, GYG1, UBE2QL1, DEPTOR, USP43, PGCKA1, SCLT1, SLC25A12, SNX18, MAP4, OLR1

Set: hsa-miR-4777-5p
Link: http://www.targetscan.org/cgi-bin/targetscan/vert_70/targetscan.cgi?mirg=hsa-miR-4777-5p
